Set: EWSR1
Species: Homo sapiens
Database: Enrichr library Enrichr Submissions TF-Gene Coocurrence
Set type: genes that most often occur with a transcription factor in gene lists submitted by users
Resource: http://amp.pharm.mssm.edu/Enrichr

Genes (299):
MCM3, TUBB4B, EIF4H, SRSF5, YWHAE, BCLAF1, TRA2B, MACF1, THRAP3, ILF2, PNN, VIM, RPL10A, LRIG1, RPL27, AURKB, RPL5, DDX3X, RPL31, PARP1, EIF5A, ATP5F1B, SRSF6, HNRNPF, XRCC5,
NOP56, POLR1B, PRMT1, ATP5F1A, RPS13, DDOST, EIF4A1, AHNAK, GDI2, GAPDH, RPL13A, EIF4B, RPL19, KPNB1, PSAP, EIF4G1, TOP1, RPL15, BUB3, NOP58, RPL23, HMGA1, KHDRBS1, PABPC1, GNAS,
RPS6, NPM1, ALDOA, CIRBP, DEK, SRSF3, MATR3, HSPA4, CCT4, ELAVL1, EIF1, RBM39, ANP32B, KHSRP, MRPS12, MCM7, PA2G4, XRCC6, RPS18, YWHAB, NCOA3, RPL4, EEF2, SRRM2, PPP1CA,
ACTB, FUS, EZR, LDHA, APP, CTNNB1, DNAJA1, HNRNPUL1, HSPD1, UBAP2L, ACTN1, DAZAP1, STMN1, MACROH2A1, RTN4, CCT7, DDX21, RPL3, ANXA2, RPS8, RPS15A, DDB1, RPL24, HSP90AA1, ENO1,
RPS10, RPS16, DDX5, DNMT1, LUC7L3, SF3B3, CCT3, PFN1, YWHAQ, HMGB1, SF3B1, HNRNPC, SRSF2, RPL14, TOP2A, RPS24, SFPQ, PRRC2C, HSPA5, NONO, TMPO, RPL12, U2AF2, SF3B2, RPS19,
NUCKS1, FUBP1, RPL6, HNRNPDL, SF1, RPL10, HNRNPL, HNRNPR, RPL22, TUBA1B, PGK1, HSPA8, VDAC1, UBA1, EIF5, VCP, NAP1L1, RBMX, SMARCA4, RPL35, CTDSP2, RAC1, GPI, PSMA7, RPL18,
HNRNPA2B1, SRSF1, UBC, PCNA, SRRM1, RPS20, PRPF8, CDC42, RACK1, NASP, RPS4X, EIF3A, HNRNPM, ATP2A2, U2AF1, CLTC, TAF15, SSB, G3BP1, SON, DDX39B, SMC4, CANX, TRAF3, PUF60,
LMNA, LMNB1, SERBP1, DHX9, XPO1, DDX17, CALM1, TPM3, TCP1, ILF3, EPRS1, PKM, SRSF11, MYC, ACTR3, RPL13, DDR2, P4HB, POLR1G, CSE1L, CAPRIN1, RPS11, NACA, RPS9, MYH9,
CFL1, SRRT, SLC25A3, SNRNP200, TPR, EIF3B, HNRNPA0, CCT2, RPL11, RPS25, TRIM28, RPS3, RBBP4, SET, EEF1G, EIF4A2, HNRNPA1, KPNA2, DDX1, CALR, CCT8, HOOK1, ACLY, NUCLEOLIN, HSP90AB1,
CPSF6, PRDX1, TUBB, SNRPB, CBX3, CNBP, PHB2, MDH2, DHX15, FASN, HSPA9, MAT2A, HNRNPK, RAN, HNRNPAB, SMC1A, RPL8, FLNB, HSP90B1, EIF3L, EEF1D, TFRC, ACTN4, HNRNPA3, RPS14,
YBX1, CHD4, TPI1, RPS2, HNRNPU, PPIA, SYNCRIP, MRPS7, PPP2R1A, STAT3, RPL7A, CCT6A, RPLP0, RPSA, SRSF7, PCBP2, PTMA, RPS5, PCBP1, YWHAZ, HDAC2, EIF4G2, RBM3, SNRNP70, PSMD2,
EIF3D, RBM25, PRNP, MCM4, CSDE1, HNRNPD, ACTG1, HMGB2, HNRNPH1, FLNA, STIP1, ATP1A1, MYL6, HNRNPH3, RPL7, SLC25A5, TARDBP, RPL23A, EEF1A1, CCT5, BHLHE40, PTBP1, DYNC1H1, H3-3B
